Phenotype: dosage compensation variant
Species: Caenorhabditis elegans
Database: WormBase phenotype annotations
Description: Variations in the process of normalizing the expression level of X-linked genes between XX and XO animals compared to control.
Identifier: WBPhenotype:0000718
Parent terms: is a gene expression variant
Child terms with annotated genes: X linked gene expression enhanced (4); X linked gene expression reduced (2); Dosage compensation complex assembly variant (5)

Genes whose perturbation gives this phenotype (13):
- 21ur-12960 (ncRNA): (allele) WBPaper00032450
- C25D7.12 (pseudo): (allele) WBPaper00001691
- C25D7.19: (allele) WBPaper00001691
- capg-1 (Condensin complex subunit capg-1): (allele) WBPaper00032450
- dpy-21 (Lysine-specific demethylase 9): (allele) WBPaper00001011
- dpy-26 (Condensin complex subunit dpy-26): (allele) WBPaper00001011
- dpy-27 (Chromosome condensation protein dpy-27): (allele) WBPaper00001011; (allele) WBPaper00032450; (RNAi) WBPaper00048953
- dpy-28 (Condensin complex subunit 1): (allele) WBPaper00001011; (RNAi) WBPaper00031432
- sdc-2 (Sex determination and dosage compensation protein sdc-2): (allele) WBPaper00032450
- sdc-3 (Zinc finger protein sdc-3): (allele) WBPaper00001691
- set-1 (Histone-lysine N-methyltransferase set-1;SET domain-containing protein): (allele) WBPaper00048953
- set-4 (Histone-lysine N-methyltransferase Suv4-20): (allele) WBPaper00048953
- xol-1 (XO lethal protein 1): (allele) WBPaper00001077

Further genes annotated to more specific terms (4):
dpy-22 dpy-30 htz-1 ssl-1
